# GOBP_ACTIN_FILAMENT_ORGANIZATION

Organism: Homo sapiens
Source: MSigDB 2026.2.Hs, GO biological process

actin filament organization

Members (444):
EFHD2, ROCK2, CAPZA1, PAK2, ARHGEF12, BAIAP2, IQGAP2, S1PR1, CFL2, FHDC1, CXCL12, ELMO1, S100A10, SWAP70, WASF3, PIK3CA, DIAPH2, PPP1R9B, DIAPH3, SSH2, CCN2, LIMA1, RUFY3, TMOD4, WDR1,
GMFG, RHOBTB1, LIMK1, ARHGEF10, NCK2, INPPL1, DPYSL3, ALDOA, RHOH, CDC42EP1, KPTN, SSH1, SORBS1, FHOD1, NCK1, DSG3, WASHC3, FMN1, CAPZB, WNT4, ACTC1, FCHSD1, CAPZA2, SHROOM1, DLG1,
TRPV4, MYO1G, PPP1R9A, JAK2, ADD3, MYO15A, TESK1, SVIL, ASB2, TRIM27, LMOD1, RND1, ANG, SHANK1, NF2, F11R, KANK3, ARPC3, NCKAP1, ARHGEF18, LPAR1, ARFGEF1, GAS2L2, ARPIN, ACTN2,
RHOQ, PLA2G1B, TCAP, TWF1, MSRB2, RHOJ, KANK1, DSTN, TMOD3, MAGEL2, RHOA, INPP5K, CYRIA, ARHGAP25, TNFAIP1, NAA80, CNN3, MYO1D, WASH6P, BLOC1S6, PLS3, CALD1, TMOD1, ZBED3, ELMO3,
CDC42EP4, MICALL2, RFLNB, HSP90B1, GPR65, SPTA1, ARHGAP6, LMOD3, ARPC1B, PTGER4, CCL11, FCHSD2, MICAL1, LATS1, RHOC, ITGB1BP1, FSCN1, CNN1, DNAI3, MYO5C, TMSB15B, EVL, EPHA1, TMSB15A, WASHC1,
MYO7B, CAP1, MYO1C, FLII, PHLDB2, TAC1, CGNL1, VASP, HCLS1, PLS1, FMN2, CCL21, ACTG1, SSH3, HAX1, TPM1, CDC42EP5, KANK2, TMSB4X, OAZ3, ENAH, COBL, MYADM, KHDC3L, F2RL1,
CRACD, ARHGAP35, RNH1, WASHC5, TMOD2, PROX1, SH3KBP1, TMSB15C, PFN3, ZYX, SH3BP1, PYCARD, LIMS1, ROCK1, NEDD9, NLRP5, WASHC2A, EZR, CCDC88A, MYO1A, MYL9, CARMIL2, MTPN, VIL1, GMFB,
CLASP2, ARHGAP36, ERMN, ABI2, CDC42, DBN1, CARMIL3, ARHGEF2, IQGAP1, WASHC4, MYO19, ACTA1, CDC42EP2, CLRN1, MICAL3, HIP1, PXN, CAPZA3, RGS4, GAS2L1, SRC, COTL1, USH1C, RHOG, VILL,
HIP1R, SCIN, TRPV3, MIR214, FSCN2, NEB, XIRP2, CORO6, PACSIN1, DMTN, AQP2, NRAP, WASH3P, CNP, RDX, CX3CL1, RAC2, POF1B, PREX1, MYO1B, AIF1, PAWR, MYO6, GSN, ARFIP1,
MYO7A, WASF1, RAB40B, SYNPO2, WASF2, LCP1, ADD2, CAP2, CORO1C, PDLIM1, PHACTR1, CTTN, RHOD, BRK1, SORBS3, ADD1, CSF3, ABI1, ARHGAP12, FHOD3, ALMS1, SHROOM4, ABL1, PFN1, PLEKHG2,
SAMD14, TAGLN3, CCL26, TSC1, TMEFF2, PPM1E, TLE6, AP1AR, GAS2, PLEC, MNMIP1, WASHC2C, CYFIP1, GIPC1, ARFIP2, RHOF, SPIRE2, ACTN1, ILK, ARRB1, GBA2, MYO1F, RASA1, PIK3R1, WASL,
RGCC, C9orf72, WAS, SEMA5A, PFN2, ITGB5, TPM4, TGFBR1, ARHGEF10L, PAK3, AMOT, PRKN, PAK1, MARCKS, RFLNA, TPM2, LIMCH1, CLASP1, APOA1, TPM3, ARF1, MARCKSL1, RHPN2, NEBL, RAPGEF3,
CAPG, CYFIP2, LMOD2, SNX9, RAC3, CCR7, MAD2L2, ESAM, TMSB4Y, ACTR3, PRKCD, BAG4, PTK2B, RAC1, RHPN1, SH3PXD2B, DLC1, PICK1, TAGLN2, ELMO2, TACSTD2, EPS8, ESPNL, CORO2B, RHPN2P1,
GHSR, SH3BP4, WIPF3, ARHGAP28, ASAP3, MIR138-1, C15orf62, TACR1, ARPC4, NCKAP1L, CNN2, BCAR1, RHOB, SHANK3, MTSS1, ARHGAP40, ARHGEF15, PPM1F, CARMIL1, FAM107A, SDC4, ALOX15, CORO2A, RND3, WHAMM,
TENM1, BIN1, PDXP, PRKCE, MIR149, RND2, MYO5A, KANK4, TWF2, FER, PLEKHH2, CD2AP, MYO1E, CD47, CTNNA2, CUL3, CATIP, XIRP1, AVIL, MSRB1, BIN3, CCL24, SETD3, ARPC2, SPIRE1,
JMY, CORO7, INF2, ACTR2, RHOV, ABITRAM, FERMT2, TMSB10, ARPC5, ARAP1, MYOC, SFRP1, GAS2L3, ARPC5L, SYNPO, SYNPO2L, TGFB3, DAAM2, BAIAP2L1, TRIOBP, MICAL2, OOEP, SLIT2, PPFIA1, SERPINF2,
FLNA, CDC42EP3, ARHGAP18, BAIAP2L2, LIMD2, SMAD3, SHTN1, TTC17, KCTD13, IQGAP3, ARPC1A, GHRL, DNM2, NRP1, LUZP1, TTN, EMP2, ARF6, SHROOM2, CORO1A, WIPF1, EEF1A1, PLEK, MIR20A, CFL1,
MIR21, SLC9A1, TJP1, AIF1L, SHROOM3, MYO5B, FSCN3, RHOBTB2, CORO1B, CYRIB, AQP5-AS1, RHOU, HCK, PARVA, DIAPH1, ESPN, FAM171A1, MYO1H, KASH5

Exact source: GO:0007015
